Organism: Arabidopsis thaliana
Source: Gene Ontology annotations
Aspect: biological process
Evidence codes: IBA biological aspect of ancestor; IDA direct assay; IEA electronic annotation; IGI genetic interaction; IMP mutant phenotype

Genes annotated directly (11):
- GONST4 (golgi nucleotide sugar transporter 4): acts upstream of or within, IGI with SGD:S000003193 PMID:15480787 | involved in, IBA
- AT2G14695 (UDP-N-acetylglucosamine/UDP-glucose/GDP-mannose transporter): involved in, IBA
- UTR1 (UDP-galactose transporter 1): acts upstream of or within, IDA PMID:12042319
- GONST2 (golgi nucleotide sugar transporter 2): acts upstream of or within, IGI with SGD:S000003193 PMID:15480787
- AT5G04160 (Nucleotide-sugar transporter family protein): acts upstream of or within, IMP PMID:28062750
- GONST3 (golgi nucleotide sugar transporter 3): acts upstream of or within, IGI with SGD:S000003193 PMID:15480787 | involved in, IBA
- GONST5 (golgi nucleotide sugar transporter 5): acts upstream of or within, IGI with SGD:S000003193 PMID:15480787 | involved in, IEA
- AT5G25400 (Nucleotide-sugar transporter family protein): acts upstream of or within, IDA PMID:28373556
- AT4G32272 (Nucleotide/sugar transporter family protein): involved in, IBA
- AT1G77610 (EamA-like transporter family protein): involved in, IEA
- NST-K1 (nucleotide sugar transporter-KT 1): acts upstream of or within, IDA PMID:16831428

Further genes annotated to more specific terms (21):
ALS3 AT1G06470 AT1G06890 AT1G21070 AT1G34020 AT1G76670 AT2G28315 AT2G30460 AT2G43240 AT4G09810 AT4G35335 AT5G41760 AT5G42420 AT5G55950 AT5G57100 AT5G65000 GONST1 UTR2 UTR3 UTR6 UTr7

GO term: nucleotide-sugar transmembrane transport
The directed movement of nucleotide-sugars into, out of or within a cell, or between cells, by means of some agent such as a transporter or pore. Nucleotide-sugars are any nucleotide in which the distal phosphoric residue of a nucleoside 5'-diphosphate is in glycosidic linkage with a monosaccharide or monosaccharide derivative.
Identifier: GO:0015780
Parent terms: is a organophosphate ester transport; is a nucleobase-containing compound transport; is a transmembrane transport; is a carbohydrate derivative transport
Child terms with annotated genes: purine nucleotide-sugar transmembrane transport (5); pyrimidine nucleotide-sugar transmembrane transport (25)
